# exon-exon junction complex

Organism: Homo sapiens
Source: Harmonizome dataset GO Cellular Component Annotations
Set type: cellular component
Association: gene-cellular component associations from curated gene annotations
Measurement: association by literature curation

A multi-subunit complex deposited by the spliceosome upstream of messenger RNA exon-exon junctions. The exon-exon junction complex provides a binding platform for factors involved in mRNA export and nonsense-mediated mRNA decay. (Gene Ontology, GO_0035145)

Genes (20):
- ALYREF (Aly/REF export factor)
- CASC3 (CASC3 exon junction complex subunit)
- EIF4A3 (eukaryotic translation initiation factor 4A3)
- MAGOH (mago homolog, exon junction complex subunit)
- MAGOHB (mago homolog B, exon junction complex subunit)
- PNN (pinin, desmosome associated protein)
- POLDIP3 (DNA polymerase delta interacting protein 3)
- PYM1 (PYM1 exon junction complex associated factor)
- R3HCC1L (R3H domain and coiled-coil containing 1 like)
- RBM8A (RNA binding motif protein 8A)
- RNPS1 (RNA binding protein with serine rich domain 1)
- SAP18 (Sin3A associated protein 18)
- SMG6 (SMG6 nonsense mediated mRNA decay factor)
- SRSF1 (serine and arginine rich splicing factor 1)
- TDRD3 (tudor domain containing 3)
- THRAP3 (thyroid hormone receptor associated protein 3)
- UPF1 (UPF1 RNA helicase and ATPase)
- UPF2 (UPF2 regulator of nonsense mediated mRNA decay)
- UPF3A (UPF3A regulator of nonsense mediated mRNA decay)
- UPF3B (UPF3B regulator of nonsense mediated mRNA decay)

Link: http://amigo.geneontology.org/amigo/term/GO:0035145
